Congenital Cataracts, Hearing Loss, and Neurodegeneration
Rattus norvegicus, Rat Genome Database disease ontology annotations

Identifier: DOID:9005895
Synonyms: ACETYL-CoA TRANSPORTER DEFICIENCY; CCHLND; HPBDS; Huppke-Brendel syndrome
Parent terms: is a cataract; is a Hearing Loss; is a Psychomotor Disorders
Evidence codes: ISO sequence orthology

Genes annotated directly (1):
- Slc33a1 (solute carrier family 33 member 1): ISO from OMIM; ISO from ClinVar PMID:22243965
